Organism: Homo sapiens
Source: GenCC gene-disease validity submissions

Genes (1):
- NIT1 (nitrilase 1): supportive (autosomal recessive, Orphanet) PMID:38430071

Disease: brain small vessel disease 4
Identifier: MONDO:0979873
